Organism: Homo sapiens
Source: Enrichr library Rummagene signatures
Set type: gene sets mined from supplementary tables of open-access papers
Resource: https://rummagene.com/

Labelled up (22):
- ALOX15 (arachidonate 15-lipoxygenase)
- EGR3 (early growth response 3)
- HSD17B3 (hydroxysteroid 17-beta dehydrogenase 3)
- IGIP (IgA inducing protein)
- IL5RA (interleukin 5 receptor subunit alpha)
- LGSN (lengsin, lens protein with glutamine synthetase domain)
- LPAR3 (lysophosphatidic acid receptor 3)
- MYOM2 (myomesin 2)
- PCDHGA9 (protocadherin gamma subfamily A, 9)
- PIGC (phosphatidylinositol glycan anchor biosynthesis class C)
- PIGW (phosphatidylinositol glycan anchor biosynthesis class W)
- PRSS33 (serine protease 33)
- SIGLEC14 (sialic acid binding Ig like lectin 14)
- SIGLEC5 (sialic acid binding Ig like lectin 5)
- SPAG6 (sperm associated antigen 6)
- TM4SF19 (transmembrane 4 L six family member 19)
- TMEM176A (transmembrane protein 176A)
- TMEM176B (transmembrane protein 176B)
- TRIP13 (thyroid hormone receptor interactor 13)
- TTC39B (tetratricopeptide repeat domain 39B)
- ZNF418 (zinc finger protein 418)
- ZNF827 (zinc finger protein 827)

Set: PMC9613661-41598 2022 Article 22252.nxml--Up-regulate Genes
Study: PMC9613661
